Organism: Homo sapiens
Source: Harmonizome dataset GO Biological Process Annotations 2023
Set type: biological process
Association: gene-biological process associations from curated gene annotations
Measurement: association by literature curation

Genes (2):
PAX8, PAX2

Set: distal convoluted tubule development
The process whose specific outcome is the progression of the distal convoluted tubule over time, from its formation to the mature structure. The distal convoluted tubule is the first segment of the nephron lying just downstream from the loop of Henle, immediately after the macula densa. Among other functions, in humans it is responsible for the reabsorption of about 5% of filtered sodium via the thiazide-sensitive Na-Cl symporter. (Gene Ontology, GO_0072025)
Link: http://amigo.geneontology.org/amigo/term/GO_0072025
